Phenotype: abnormal sternebra number
Species: Mus musculus
Database: Mouse Genome Informatics, Mammalian Phenotype annotations of single-gene genotypes
Description: deviation from the average number of the segments of the primordial sternum of the embryo; these segments fuse to form the body of the adult vertebrate sternum
Identifier: MP:0012282
Parent terms: is a abnormal sternebra morphology
Child terms with annotated genes: decreased sternebra number (7); increased sternebra number (7)

Genes whose perturbation gives this phenotype (1):
- Kat2a (K(lysine) acetyltransferase 2A): Kat2a<tm3Roth>/Kat2a<tm3Roth> PMID:18430026; Kat2a<tm1Roth>/Kat2a<tm3Roth> PMID:18430026

Further genes annotated to more specific terms (14):
- Hoxa5 (homeobox A5)
- Hoxb (homeobox B cluster)
- Dh (dominant hemimelia)
- Ssbp3 (single-stranded DNA binding protein 3)
- Kmt2a (lysine (K)-specific methyltransferase 2A)
- Rpl38 (ribosomal protein L38)
- Hoxc8 (homeobox C8)
- Hoxc4 (homeobox C4)
- Hoxb8 (homeobox B8)
- Cbx2 (chromobox 2)
- Zbtb16 (zinc finger and BTB domain containing 16)
- Hoxa10 (homeobox A10)
- Tshz1 (teashirt zinc finger family member 1)
- Hoxb7 (homeobox B7)
